Organism: Mus musculus (genes given as human orthologs)
Source: Harmonizome dataset Allen Brain Atlas Adult Mouse Brain Tissue Gene Expression Profiles
Set type: tissue
Association: gene-tissue associations by differential expression of gene across tissues
Measurement: gene expression by in situ hybridization

High expression (225):
FITM2, UPP2, ADORA3, CCT8L2, GMPPB, ZNF689, DNM2, RHBDD3, CRYGN, ADAM30, ABHD16B, KLK10, OR4K2, GHRL, DNAI1, SERPINA7, SPDEF, PTH, ACMSD, RUNX2, IRX3, XAF1, NAE1, MALSU1, ZNF274,
ATP9A, GDAP2, BEST1, TSPO2, RMP64, BPIFB2, GGPS1, PARD3B, TRIM14, MNAT1, HIBCH, POLG2, FLYWCH1, APOH, PPP3R2, PFDN4, L3MBTL4, ACKR3, NOG, MOB1B, DSCC1, RBAK, AP5Z1, LYPD5, HPN,
GDF2, SCAMP1, PRAP1, CEP250, PPP1R3G, TRAPPC1, SPIRE2, ACHE, DOK3, RPGRIP1L, TUFM, GPR39, MARVELD3, ZNF449, TMEM52, WDR59, NOP10, ARL9, AP4E1, MUC5B, ISL2, NEUROG2, TMEM59L, ANKRD9, RWDD1,
NCF1, TRMT44, RAB3GAP1, PLPP4, SAP30L, NIPAL1, PTHLH, METTL16, MMS22L, FGD4, RRN3, PFKFB2, FARSA, TMEM86B, PKHD1, PGM3, SRPRA, TESMIN, RILP, C5orf63, MAGEA10, NCBP3, RHOBTB1, G3BP2, MAOA,
BTBD2, ZMAT1, LRIF1, CAVIN3, TSC1, TSLIG1, ICE2, RSBN1, IRAG2, JMJD6, MTMR4, KIF6, GBP2, HCCS, VGLL2, CHCHD7, SLMAP, TSEN2, PHTF1, SIMC1, RPS18, ALKBH6, FKBP8, POLH, GPR68,
NUP210L, INKA1, CCSER2, NEK4, CEP295, ARPC5L, WDR44, NECTIN4, PDRG1, PLAU, POC1B, NSD2, SMC2, NFAT5, NOL9, GAMT, IPO8, REG1B, LRRC75B, ATP8B1, HNRNPH2, GEMIN8, TCHP, SESN2, ESRP2,
TPD52L3, UBE2U, ZDHHC1, TMEM71, RUFY1, OR51I1, NEUROD4, FAM78A, SLC6A2, EXOC2, SARNP, TOP1MT, CCT6A, TDP2, LBH, C6orf120, CALCB, NXPH4, PRR5L, WTAP, IFNA4, NOP14, ABCC10, VPS33B, ITIH4,
ZNF212, SPR, RBM18, WWOX, EIF1AX, TRABD, ZNF454, TPRA1, GAL3ST1, SLC37A4, ERH, PARP12, LDLRAD3, ST8SIA6, LOC101928991, PRKAA1, SCGB3A1, VEGFA, MYOM2, HSDL1, ATXN2, TMEM267, TASL, CDK1, SGF29,
ASXL2, DNTTIP1, MYADML2, SLC16A7, LYG2, CERS1, ZCCHC4, TMEM202, ETFBKMT, MAP7D2, CDX4, HARS1, CPEB3, SOCS4, NIPBL, ORC5, PRMT7, UBAP1, KLHL6, GNA14, TMPRSS7, XPO4, ZMYM1, CYREN, MGAT3

Low expression (225):
UNG, TICAM1, CRABP2, DNAH2, CNTLN, CEP112, RFX3, PNRC2, SLFNL1, C10orf62, SPACA1, WBP2NL, GSTM1, ITGA1, GNGT1, TNFSF18, MSR1, CABP2, PBK, OR4C45, CLEC4G, SETBP1, LTF, SCN7A, KDM8,
PRR9, OR56A3, CRIP1, TLR9, OR2T8, ITIH1, HNF4G, PLXNC1, WDR74, KCNH6, C12orf56, HDAC10, OR10W1, HEMGN, GTF2A1, DPY19L2, PRPH2, DEFB116, LRRC30, RAMP1, OR10Q1, TXN2, NEK8, FJX1, ASPM,
RNF186, CYSLTR2, CCNB2, OTULINL, L3HYPDH, SECTM1, RAMP2, ADAMTS15, DOCK7, JAM2, ERCC8, MS4A13, POU5F1, C1QB, SLCO6A1, EHD2, CD46, ZNF341, TAGLN2, CCDC180, TMEM38A, VKORC1, BLOC1S4, OR2V2, BACH2,
CCDC134, MICU2, COMMD3-BMI1, DAPK2, ZW10, WDR86, MUSK, ISLR2, DUSP2, APEX2, CCT6B, PUS3, RRAS2, FASTKD5, RPP21, KCNH3, FANCB, FOXL1, GTF2A2, NEURL4, LUM, PHF7, GP6, IL4, TCEAL7,
DCX, C6orf141, OR10S1, NCCRP1, CTXN2, TYRP1, PKP4, C8orf74, CXCR4, OR6K2, DYRK2, PRELID2, FBXL7, PUDP, PTGS2, DPYD, WFDC5, IL7R, SFRP4, OMP, AXL, CCDC71L, GPR179, A1CF, LOC101929327,
MAGEB5, SLC25A32, SLC10A1, BMP4, SPATA31G1, FOXG1, DAPP1, IL12RB1, FGF3, EFCC1, PCDH9, TMEM119, TNFSF13, KDF1, C3orf52, UCP1, C2orf81, GPC4, FOSL1, PCSK4, TRIP13, ERP27, POLQ, TCFL5, RAG1,
CFAP251, SVBP, TBC1D21, GATA3, SLCO1B3, LRRC38, IL34, GTF2H1, ATAD2, TTLL10, COL8A1, TFAP2D, HNF1A, ZDHHC23, KCNK7, ATOH8, TBXT, GPR33, GPX7, TMEM237, NPFF, OR4M1, ADCY6, BEND3, TMEM54,
CYYR1, FSCN3, COQ8B, CRHR2, ST6GALNAC2, LYSET, CD80, KIF18A, CLRN3, VSTM4, SLPI, LIPK, UBA1, CCND1, RAB11FIP3, TMEM179B, GFPT2, ABL2, CYTH2, KRT6B, SERP1, GPR4, PCDHGA2, UQCRQ, XYLT2,
GABPB2, ARSK, ALPI, CWC15, LRR1, ALKBH8, PKD1L2, TWIST2, QPRT, WDSUB1, ACVR2A, LOC152586, FARS2, SLC37A2, FZD2, DENND10, POU2F3, TTLL4, PTPN7, MEFV, RIPPLY2, ACAP2, OR56A4, ULBP1, SEC16A

Gene list: mantle zone of r1Tr
